Organism: Macaca mulatta
Source: Gene Ontology annotations
Aspect: molecular function
Evidence codes: IBA biological aspect of ancestor; IEA electronic annotation

Genes annotated directly (1):
- NADSYN1 (NAD synthetase 1): enables, IEA; IBA

GO term: NAD+ synthase (glutamine-hydrolyzing) activity
Catalysis of the reaction: deamido-NAD+ + L-glutamine + ATP + H2O = L-glutamate + AMP + diphosphate + NAD+ + H+.
Identifier: GO:0003952
Synonyms: NAD synthase (glutamine-hydrolyzing) activity
Parent terms: is a carbon-nitrogen ligase activity, with glutamine as amido-N-donor
